# regulation of penile erection

Organism: Mus musculus
Source: Gene Ontology annotations
Aspect: biological process
Evidence codes: ISO sequence orthology

Any process that modulates the rate, frequency or extent of penile erection. Penile erection is the hardening, enlarging and rising of the penis which often occurs in the sexually aroused male and enables sexual intercourse. Achieved by increased inflow of blood into the vessels of erectile tissue, and decreased outflow.

Genes annotated directly (1):
- Cnr1 (cannabinoid receptor 1): involved in, ISO

Further genes annotated to more specific terms (10):
- Oxtr (oxytocin receptor)
- Ednrb (endothelin receptor type B)
- P2ry1 (purinergic receptor P2Y, G-protein coupled 1)
- P2ry2 (purinergic receptor P2Y, G-protein coupled 2)
- Drd4 (dopamine receptor D4)
- Oxt (oxytocin)
- Shh (sonic hedgehog signaling molecule)
- Ada (adenosine deaminase)
- Vip (vasoactive intestinal polypeptide)
- Ar (androgen receptor)

Identifier: GO:0060405
Parent terms: is a regulation of multicellular organismal process; is a regulation of reproductive process
Regulates: regulates penile erection
Child terms with annotated genes: positive regulation of penile erection (9); negative regulation of penile erection (1)
